Organism: Homo sapiens
Source: GenCC gene-disease validity submissions

Genes (1):
- EHMT1 (euchromatic histone lysine methyltransferase 1): definitive (autosomal dominant, Ambry Genetics); strong (autosomal dominant, Labcorp Genetics (formerly Invitae)) PMID:16826528 PMID:19264732; definitive (autosomal dominant, G2P) PMID:16826528 PMID:19264732; strong (autosomal dominant, PanelApp Australia) PMID:19264732

Disease: Kleefstra syndrome 1
Identifier: MONDO:0027407
